Skin_Kyng05_81genes
Homo sapiens, GeneSigDB

Table 4. Stress-specific genes A representative selection of stress-specifc genes is shown. a Maximum fold change  shown only when 3-fold change. IE indicates immediate-early genes whose expression changed 3-fold at 1 h after damage. See Supplementary material for complete gene list

Tissue: Skin
Study organism: Human
Platform: Custom cDNA Array
Source paper: PMID 15897889, Table41

Genes (80):
ABCC1 ACE ADAM12 ADAMTS3 ALDH8A1 ARF1 ARPC3 ATF7 ATF7IP ATOX1 ATP7A ATRX CD36 CD69 CEBPB CHRNA7 CKS2 CNN1 CRYAB CSF2RB CYB5A CYBB CYBRD1 CYP51A1 DDX18
EIF4A1 EIF4A3 FBLN2 GBP1 GDF11 GPD2 GSTA2 GTF3C5 HELZ HK1 HSF2 HSPB8 IFNGR2 IL16 INPP5A ITGB5 JAM2 KAT6B LDHC LIG4 LIPC MET MPP3 MT1H MYO5B
NET1 NFYB PDCD10 PDCD2 PDGFRL PDHA1 POLR2F PPP2CA PRKAB2 PRKACA PTPRCAP RAB11B RAB1B RAB2A RAB6A RAB7A RABGGTB RBM6 RFC1 RIT2 RUFY3 SP3 STAT3 STAT5B TFDP2
TIE1 TNFRSF10B TRAF6 UBR2 USP9X
